Gene class: Tyrosine catabolism
Species: Homo sapiens
Database: Human Protein Atlas

Genes (5):
- GSTZ1 (glutathione S-transferase zeta 1)
- HPD (4-hydroxyphenylpyruvate dioxygenase)
- FAH (fumarylacetoacetate hydrolase)
- TAT (tyrosine aminotransferase)
- HGD (homogentisate 1,2-dioxygenase)
